Relations of Homo sapiens KLF5 in MSigDB transcription factor motif sets, through Pathway Commons

KLF5 has its expression controlled by CEBPA [PMID 17011499, 21993314, 24584857]; CEBPB [PMID 17011499, 21993314, 24584857]; E2F1; EGR2; EGR3; FOXA1; FOXO4; GATA1; GATA3; GCM1; HAND1; HMGA1; HOXA4; JUN; MECOM; MEF2A; MEIS1; MYB; NKX2-1; NR3C1; PAX4; PITX2; POU3F1; PPARA; REPIN1.
KLF5 has its expression controlled by SP1; TFDP1; ZBTB18; ZEB1.